Organism: Homo sapiens
Source: miEAA, NPInter mature

microRNAs (6):
hsa-miR-185-3p, hsa-miR-28-3p, hsa-miR-3139, hsa-miR-330-3p, hsa-miR-423-5p, hsa-miR-708-3p

microRNA set: NONHSAG055371
